TSEN15 (Homo sapiens): relations recorded in MSigDB transcription factor motif sets

TSEN15 has its expression controlled by FOXO4; SRY.